GP2D-large intestine
Homo sapiens, Enrichr library Achilles fitness

Set type: genes whose shRNA knockdown changes the fitness of a cancer cell line more than in other lines
Resource: http://www.broadinstitute.org/achilles

Fitness increased (152):
ABCC13, ABHD10, ABR, ACTN4, ADAMTS18, AGTR1, ALG12, AP2M1, API5, AQP3, ARFGAP3, ARL13B, ASPH, ATG4B, ATP10A, ATP1A1, ATP5MC3, ATP6V0E1, ATP6V1H, BACH2, BAZ2B, BBS4, BCHE, BMP5, BPY2,
BPY2B, BPY2C, CCL7, CCNC, CDH20, CENPU, CLDN8, COL4A2, CUL9, CX3CL1, DGKB, DHH, DLX3, DMBT1, DPF2, DUXA, EFEMP1, ERF, ETNK1, FAHD1, FBLN1, FGD1, FGD5, FLNB, FPGS,
FZD3, G3BP1, G6PC2, GALNTL5, GPR142, GPR143, GPX5, GTF2A2, H1-10, HAUS1, HNRNPA0, HNRNPH3, HSD17B12, HSDL1, HSDL2, IFT27, IGF2BP1, IGF2R, IKZF4, IL20, IRAG2, ITGA2B, ITGB4, KLHL9, KLK1,
KRT17, LAMA3, LANCL2, LILRP2, LMO1, LRP12, LRP6, MAPT, MBD1, MMP27, MNT, MORC3, MS4A7, NAA25, NDUFB9, NELL1, NID1, NPTN, NT5C1B-RDH14, NUMB, OR2T12, OR51T1, OR6B3, OXCT1, PARP12,
PARP6, PCDH17, PDGFRA, PEX1, PEX5, PHLPP2, PIK3C2G, PIR, PIR-FIGF, PKD2L2, PLAG1, PMS2, PREPL, PTDSS2, PTER, PYROXD1, PZP, RASD2, RGS11, RNF146, SCN1B, SERPING1, SLC16A7, SLC6A9, SLCO1B1,
SLIT2, SOX10, SPOCK1, SSX6P, SUB1, SUCLG2, SULT1C4, SULT4A1, TAS2R14, THRB, TMEM234, TRAF4, TRIP12, TRPS1, TSC22D4, UBAP1, UBE4B, UGT2B28, UNKL, USP10, USP13, WNT2B, XCL1, XCL2, ZNF569,
ZNF619, ZNRF2

Fitness decreased (184):
HNRNPM, TK1, PRP4K, RHBDL1, NDUFB2, PKM, RPS6KL1, ZFP14, RPS6KB1, EBNA1BP2, CSNK1A1, RAB14, FER, RBM8A, ZNF423, ZBTB8A, OIT3, HNF1B, RAB29, ZNF571, GTF2H5, SNAPC2, MAX, DHX30, ACACA,
LRPPRC, NDUFS1, MED16, VCP, SLC14A1, RYR2, COPE, PRPF6, GFOD2, PGD, TRAF3IP2, AP1S3, PAFAH1B1, ACTB, DEPP1, KHSRP, PSMC5, MED20, TRIM49, HRH2, CTNNBL1, OGDH, OR3A1, DDX39B, PRPF38A,
FOXA1, ZNF236, HNRNPK, POLD1, ARHGEF39, LOC731605, CYP20A1, BCLAF1, ULBP3, PCDHGA2, MAFF, CHRFAM7A, RBBP5, MRPL12, CCT5, NUP205, MEN1, ARF4, SMARCA4, RB1CC1, CYP2A6, RPS10-NUDT3, CACNA1I, KRTAP23-1, TARDBP,
APC, PRR11, RPS15A, AIRE, AHCYL1, TRMT9B, SLC25A3, ARL2-SNX15, WEE1, FOXB1, COPA, RP1, DCTN1, BAG6, CLN8, UBE2D1, CHUK, ESRRA, PI4KAP1, RGS19, NAA15, ABCB7, CALML4, BCL2L1, CCNL1,
SKI, IKBKG, MBNL1, PI4KAP2, EPHB1, TIPE1, LIMD1, RBM10, TPO, SPN, YME1L1, GATA6, PIK3CA, NEDD8, GJB1, BOLA3-DT, ATP6V1G2-DDX39B, DARS1, IK, SUZ12, FFAR2, RPS10, PI4KA, GRM6, TNFRSF9,
DNM1L, SRP19, GPN3, ANKRD20A9P, SF3B3, CTNNB1, HNRNPA1, SNRPB, RBM26, STX4, EIF4A1, CCDC71, CDK2, AP3D1, RAB6B, BMPR2, RNPS1, DHPS, FGF17, PPIE, MDM4, HSPA8, RASGEF1C, ZNF500, KPNA3,
SEPTIN14, AQR, ZFX, UBE2D3, CDC5L, PAN2, ZKSCAN4, INS-IGF2, MAPK4, SNX15, POLR1F, SNRPF, IRS2, SKA2, RAB3B, HNRNPA1P10, DGKE, ARPIN-AP3S2, TNFSF12-TNFSF13, GNE, WBP11, GTPBP1, ZFP36L2, TIGAR, ROCK2,
RPS25, PXMP4, NSMCE1, KRAS, SRRT, RBX1, NDUFB7, CCNK, EIF6
